microRNA set: response to Thyroglobulin triiodothyronine
Species: Homo sapiens
Database: miEAA, miRPathDB GO Biological process mature

microRNAs (2):
hsa-miR-22-3p hsa-miR-6772-3p
